Organism: Sus scrofa
Source: Gene Ontology annotations
Aspect: molecular function
Evidence codes: IEA electronic annotation

Genes annotated directly: enables, IEA (4):
- DPP7 (dipeptidyl peptidase 7)
- HPN (hepsin)
- PRCP (prolylcarboxypeptidase)
- PRSS16 (serine protease 16)

Further genes annotated to more specific terms (7):
CPVL ACE TPP2 CTSA DPP4 TPP1 SCPEP1

GO term: serine-type exopeptidase activity
Catalysis of the hydrolysis of a peptide bond not more than three residues from the N- or C-terminus of a polypeptide chain by a catalytic mechanism that involves a catalytic triad consisting of a serine nucleophile that is activated by a proton relay involving an acidic residue (e.g. aspartate or glutamate) and a basic residue (usually histidine).
Identifier: GO:0070008
Parent terms: is a serine-type peptidase activity; is a exopeptidase activity
Child terms with annotated genes: serine-type carboxypeptidase activity (4); tripeptidyl-peptidase activity (4)
